# dehydroepiandrosterone

Organism: Homo sapiens
Source: Harmonizome dataset GeneRIF Biological Term Annotations
Set type: biological term
Association: gene-biological term associations from literature-supported statements describing functions of genes
Measurement: association by literature curation

An androstanoid that is androst-5-ene substituted by an beta-hydroxy group at position 3 and an oxo group at position 17. It is a naturally occurring steroid hormone produced by the adrenal glands. (Chemical Entities of Biological Interest Ontology, CHEBI_28689)

Genes (31):
CYP3A7, STS, CYP1A2, MAP2, TNFSF11, FOXO1, ESR2, CYP19A1, PPARA, STAT3, SULT2B1, NOS3, MAPK3, MAPK1, MIR21, INHBB, RETN, ABCC11, RACK1, GATA6, SULT2A1, AR, PRKCD, NCAM1, LEP,
TNFRSF11B, TP53, RB1, AMH, CDKN1A, HSD3B1
